Set: Phobic anxiety disorder
Species: Homo sapiens
Database: Enrichr library DisGeNET
Set type: genes associated with a disease
Resource: https://www.disgenet.org

Genes (14):
- CAT (catalase)
- ADORA2A (adenosine A2a receptor)
- GAD1 (glutamate decarboxylase 1)
- FOXP2 (forkhead box P2)
- ESR2 (estrogen receptor 2)
- SLC25A20 (solute carrier family 25 member 20)
- CA2 (carbonic anhydrase 2)
- BDNF (brain derived neurotrophic factor)
- ASPM (assembly factor for spindle microtubules)
- ESR1 (estrogen receptor 1)
- CRH (corticotropin releasing hormone)
- PRL (prolactin)
- SLC6A2 (solute carrier family 6 member 2)
- PHOBS (Phobia, specific)
